Organism: Homo sapiens
Source: TFLink, small- and large-scale evidence (part 2 of 3)

Targets, continued:
CDC42EP4, ZNF629, KLHDC2, ABCE1, VSIG10L, EMB, METTL2A, SLCO5A1, ING4, CPSF3, ACSS2, JAM2, HERC5, MYLK3, APOL3, ZNF260, ZNF697, FCHSD2, ANGEL1, VPS72, RILPL2, ZNF532, ALG11, IL5, PSG1,
HMOX1, RAD50, H2AZ2, COA7, TNFRSF10A, C1QTNF1, SLC24A4, LPAR5, CHMP2A, ALDH3B1, PLD3, RBM4, KIF9, EDEM3, SDHAF1, GP6, ECSIT, NOTUM, TBC1D9, SLC35F1, RECQL5, RNF38, MIR1915HG, EGF, CCR2,
CYP19A1, GDF5, RAB26, PLAC9, EPHB6, TTC16, MR1, MARF1, TTYH3, HHIP, LSAMP, RSF1, NOP53, TPPP2, AP3B1, TTC21B, ZNF425, COX5A, RASGRP3, KCNAB2, ABCC1, NIT2, PHF13, TMEM260, SEPTIN3,
ERMP1, RARRES1, PDE10A, PBX1, CALD1, IKZF1, GDPGP1, IL33R, LTB4R, TBKBP1, NDUFB5, MED24, HERPUD2, MAP3K14, SPINT2, ZMIZ1, STK38, MAP2K3, SP110, ATG4D, ZNF473, ITGA7, PARVG, SLC7A8, PPP1R13L,
ANTXR2, MEX3D, SLCO1B3, RNASE6, SLC36A3, TRAM1, TMEM239, CHMP3, MFAP3, DHX57, MSRB3, RELT, NDC80, RAB24, ZNF438, FBXO11, ERG, PDXP, ZNF608, SH3BGR, ITGA11, FAM89B, AFMID, DENND2A, NFE2,
ZNF583, OR8B8, COX19, RPAIN, EXOC2, PPOX, PDF, AGAP2, ERCC6, BMAL2, PTH2R, PSD2, FCRL5, ARL3, MATR3, ELOVL1, RCC1L, MMRN2, NACC1, AARSD1, MRPS17, PLCB3, MYO10, SYNGR2, GFI1B,
CCNT1, PRR5-ARHGAP8, CHAMP1, ADO, CCER2, ARHGAP26, MTHFR, HNRNPA3, CTNNBIP1, TPR, INPP5F, CFAP57, SPC25, TENT2, TMPO, KCNA10, RDH14, ANAPC13, SNX10, OPRK1, H2AC21, PEX3, NPEPL1, DEK, JARID2,
UCHL5, IKZF4, SHISA5, TRAPPC4, STAMBP, NKAIN2, TMCO1, PDK2, BAHCC1, TMEM9, CAPN1, YIPF3, SLFN13, BYSL, GYG1, KIF1B, ELP1, CD209, FBXL17, IGHV3-53, IPMK, PAXX, CDC5L, TICAM2, ZBTB25,
SKA3, KHDRBS3, PRDX1, ALS2CL, RPS19BP1, RHOH, ICAM1, BCAR3, BICD1, NPHP4, PFKFB3, TRIM56, NEK6, IRF2BP2, PPP6R2, CCDC43, FAM86C1P, POLG2, KEL, NBEAL2, RAB27A, TTC23, DIS3L2, SYNJ2BP-COX16, P4HA3,
RGSL1, PICALM, GUCY1B1, SGSM3, NOS1AP, NOL6, AP3M1, DCAF17, MAP3K3, ARHGAP21, GSTM4, HAPLN1, AOX1, INAFM1, MYC, ITGB4, QNG1, GPAM, KLHL7, PLEK, CXXC1, CCDC28B, ALDH3B2, MITD1, CRYZ,
BAG6, NUDT22, STRADA, NACA2, TTYH1, ZFP1, SPAG6, CHTF8, ERGIC3, TMEM41B, POC1B-GALNT4, NOS3, COP1, MTA1, DHPS, PKD2L2, GVQW3, RNF14, PITPNB, ZNF689, LOXHD1, GM2A, GPSM3, SEC14L2, CRISPLD1,
PSMG2, SMC6, SUPT7L, FAM221A, PTGER4, PACRG, RFESD, SLC9B2, TRAV30, SAMSN1, NUP210L, WBP1L, ATXN1, SFPQ, KIF3C, FSD1L, KCNJ15, MPHOSPH9, SFTPD, FRMD4B, DGUOK, MVB12A, RASSF5, RNF115, KCTD21,
EXOC3L2, ZNF692, GRN, PXN, COG1, HDDC3, PDHX, PDZD8, TRIM65, UBE3B, PRMT3, NMRAL1, ELMOD2, TMEM18, RAC1, SAMD13, CARINH, COPB2, ANKRA2, ZNF516, PDLIM2, MSR1, SLC12A6, TSNAX, GRAMD1A,
FBXW5, ORC3, MTG1, FAM89A, SEPTIN5, MYO18A, SH3BP5L, C2orf15, ARHGAP20, TRIP10, HHEX, M1AP, FBXO44, INAVA, SMURF1, CCL19, NSRP1, AK5, SERTAD3, FLCN, MS4A7, CEACAM21, SH3TC1, MPIG6B, MROH5,
BMP1, MLST8, HARS1, MNMIP1, CHMP5, ATXN7L3B, TMEM64, DCBLD1, TMCC2, CCR7, GNA13, MTTP, CD48, NSMAF, PIGBOS1, BEST3, IL1R2, HNRNPUL2, SRD5A3, NXPE3, KCTD7, BRWD1, BCL2L12, ZNF385B, RETREG1,
FANK1, STK11, UXS1, HOXC8, LAMA3, MARCO, KIT, NIN, WDR31, CENPE, SIK3, ANKS1B, GPIHBP1, GYS1, DLL1, TMEM100, FGR, SGPL1, COPRS, FAM53C, TIPRL, AGK, CCDC28A, VPS35L, POC5,
ACTL6A, PRCC, FCHO1, LOXL4, SH2D5, REST, POFUT2, TPM3, KREMEN1, B3GALNT2, GALNT8, FASN, STKLD1, ZFHX2, SEMA6A, ZSWIM8, PDIA3, EPHA1, PIK3AP1, RBM18, PSMA1, FTSJ3, SPNS3, SPICE1, ZNF775,
MAPK1, TSC22D1, GLS2, CBFA2T2, CD44, SEC22C, AFDN, SLC41A3, PARL, CNOT7, DCLRE1A, FDX2, KDM3A, MINDY3, ABCF2, P2RY1, TMEM91, ATG2B, CCDC7, RALA, FAM76B, LSP1, NDE1, KCTD10, EPHB4,
PTPRC, ARHGEF2, TNFRSF14, CCDC163, HEBP1, USP54, GXYLT2, SLC31A2, DUSP11, ZBTB37, PKIB, ABI3BP, NUDT2, RCOR3, GNL1, LSM1, NSMF, TGFBR1, TOGARAM1, HOXC6, HENMT1, TNFRSF18, PIGO, FGF9, SERPINB8,
PLSCR2, HDAC2, NAGLU, TMEM154, KIAA0319L, TRIM52, CDK14, PKMYT1, SEPTIN7, SPRYD4, SPTLC1, RDH5, C10orf90, PRELID1, SMAD2, SELENOW, ZNF518B, TRIM2, EFNA5, ATF2, CPSF7, GPLD1, BRCA1, DVL3, KPNA4,
GASK1A, NXPE4, ACP1, COX20, CCDC127, UNC13B, ZNF512, ICAM3, PIKFYVE, PPP3CB, RPS3, TOM1L2, FAM117B, APOC2, INTS6, EHBP1L1, STARD3NL, ZCCHC9, FRMD4A, NRM, TRAPPC6B, MANBA, ARID3A, SLC39A8, LMLN,
MCCC1, DCP1A, TXNDC16, ZDHHC11B, DPYSL2, PCSK2, FECH, ZNF821, TNFSF14, TAF11, ATP2A3, TOR1A, RETN, RWDD2A, CAVIN2, CCR1, TBC1D2B, PTPRR, TFPT, NR4A3, HTRA4, HPSE2, VIRMA, IRAK3, SLC25A16,
NOL11, TMSB10, PFKFB2, SLAIN2, GNAI1, EFTUD2, INTS13, ASTE1, ZNF846, DEPDC4, PRPH, SMU1, MTHFD2, APLF, GJB6, ZFP91-CNTF, CFAP36, MDM2, TXNDC9, PCF11, CUX1, CPA1, RRM1, TCEANC2, GOLGA8B,
RBM4B, CHMP4B, TRBC2, SLC19A2, ZNF234, MED10, UBE2R2, STK32C, CDV3, MAPK8IP3, SNX3, IFT70A, NDUFAF8, CCDC51, NSG1, TOP1MT, BEGAIN, CFL1, CA11, N4BP2L2, OLA1, THBS1, GNA12, AMOT, DCTN6,
ITLN1, SDF2, RANBP9, GSDMC, ATG16L2, CFAP74, RAB5A, HEXIM2, MTHFSD, CREBZF, ZNF225, ATP8A1, MAP3K4, LAMC1, UMPS, ZZZ3, CFAP96, ODAD4, SLC25A35, ZNF114, UQCC3, DENND6A, G6PD, ABHD14B, PRRX1,
PPP2R5E, SPA17, PDZD7, E4F1, ENO3, UBE2V2, ADGRE1, CCDC86, CEP192, SETDB1, ALKBH2, POC1A, CUL9, NBPF1, GEMIN6, ZZEF1, NDUFA12, DMTF1, HECTD2, SLC4A4, SENP6, ST6GALNAC3, STING1, F2R, METTL2B,
TMEM126A, TECR, SHC4, MSANTD3, FAM47E, FAS, AHI1, STAT2, MCRIP1, SIPA1L3, DUSP28, TMEM175, CDKAL1, RAD52, LSM10, APOM, BANP, TSPAN13, CD274, GALK1, BAG1, FCRLB, PBXIP1, AIM2, MANEA,
RWDD3, IFITM2, RGS6, LIG3, SLC18A2, PABPC4, ZNF276, PSMA3, CLCC1, TFAP4, HDAC5, TOMM22, SNAP29, COX4I1, PCMT1, COPS7A, FICD, CDKN2AIP, MCF2L2, BTN3A2, ACAP3, OR9G1, PHF5A, RPGR, CIB2,
SLC24A1, UNC5B, LMNB2, SLC35B4, LRRC41, ARF6, TTF1, SNAPC2, RBSN, CABIN1, KDM5B, CCDC88A, CASP10, FBXO10, MPZ, PSAT1, SMC3, TMEM237, XRCC2, EPHA7, MAGEF1, PLEKHM1, RPA2, HMGCLL1, KIF3A,
NSMCE1, CDKL3, ARHGAP18, LRRC61, CSF2RB, COBL, DIP2A, TECPR1, SLC48A1, POM121C, RPP30, ELOF1, CCNI, ACOX2, LTAP1, CENPW, GRB14, NUDT15, TUBB2A, BLMH, NHERF2, TPGS1, LRRC7, EDEM2, MRPL30,
B4GALT4, TMSB4X, CABLES2, TRA2B, PES1, HIP1, SENP2, SPTB, MIEN1, MTMR14, CYB5R3, DENND2D, TIMM17A, DCTN5, LAPTM4A, DNMT1, RPL29, TLE5, PIGQ, INTU, RGS1, ATP5MJ, BBOX1, CEP63, ARHGEF4,
MTO1, ZFP57, TMEM11, GRAMD1B, SLC12A5, ARPP21, LEKR1, RFWD3, KLHL4, TIMM8A, UBR2, DERPC, SLC23A2, ZER1, DDIT3, CEP57L1, S100A16, SNAPC1, OSBP2, ECHDC1, SLC12A2, DOCK10, FOSL2, RAB35, OXLD1,
SLC10A1, GLIPR2, TMEM165, ZNF644, AVPI1, TUSC2, ADAR, RBM23, ATG7, ZNF668, SLU7, RAB23, S1PR2, YWHAZ, IARS2, RAB17, EFNA3, ATPAF1, CRELD2, TGFBR2, ABR, C10orf55, KIRREL2, FLVCR1, TBC1D32,
IGKV2D-30, DLST, MYBBP1A, C6orf136, SLAMF7, PATJ, USP53, IMPACT, IGF1, ZNF76, S100A5, KAT6A, GPR155, VANGL1, MTURN, TIAM2, TRIM4, AZU1, AFG1L, LRRC4, UFSP2, DUSP16, METTL24, FRRS1, ZNF565,
JMJD4, RUNX3, RRAS, PEA15, SCCPDH, ATG101, MESD, IMPDH2, CTBP1, VDR, TTC14, SLC26A9, SRCIN1, RPL23, TEDC2, AFG3L2, SESN2, ZNF77, CD72, STXBP5L, PLPP6, RCBTB2, ZMIZ2, HACD2, TM9SF3,
SMAP2, ELOVL3, ITGA6, RCAN1, TMEM35B, ZDHHC24, SMARCD3, LRRIQ1, PEMT, SLCO2B1, HSPE1, LRRC34, TBC1D14, FGF16, SLC34A1, MT-ND4, MKRN2, PPP1R16B, RPL27, CLRN3, DIAPH3, TMEM50A, CHFR, TRAPPC9, MRPL47,
IFT27, PIGG, DDX4, BRIX1, NPAS4, AHSA2P, MINPP1, TBCCD1, KLF11, DNAI7, SEC13, REPIN1, LYRM7, DNASE1L1, PTPN12, APOL6, DYNC1LI2, MTMR12, VARS1, HTR2A, SPTA1, AHSA1, TRMT6, OXSR1, TUFM,
DSE, ICAM2, ZNF227, SETD1A, CHURC1, ICE1, PABPC1L, SLC38A1, HELQ, ZFYVE26, DYNC2H1, CCDC117, EHHADH, PRORP, RASGRF1, CNNM2, PIK3IP1, GTPBP10, DNLZ, ARHGEF39, NIPSNAP2, FHDC1, PCID2, RPS6KB2, ZNF3,
IER3, POLB, CD151, KARS1, NSUN2, ZNRF2, NKAIN1, NPM2, BUB1B, MESP2, ZFP64, METTL3, PNP, GDF11, KIF5B, CHMP7, PWP1, PTTG1IP, ASDURF, SRC, GPRC5C, PCIF1, SIN3B, DMWD, SH3RF1,
FMNL1, DNAJC25, FHIP1B, THBS4, ACKR2, PSMD3, BHLHE40, KBTBD7, COX7A2, SDHAF2, NECAP2, GNPDA1, LDHB, KLHL26, NFASC, UBR3, MYL4, VCPKMT, DNASE2, DRC4, PATZ1, CCPG1, NIBAN2, GALNT1, IP6K2,
RPS25, BRI3BP, ADA2, EPHA3, ATG4A, RBX1, MTFR1L, RD3, UBE2H, LATS1, TAF8, RTEL1, BCLAF1, PFKM, FMNL3, PILRA, STEAP4, ZNF292, APIP, DEPDC1B, NAPEPLD, PDE3B, EPHB2, CLCN3, POC1B,
REG4, POU2F1, AGXT, LTBP4, TRDMT1, ARHGAP22, MEGF6, SLC60A1, PYGB, IRAG2, TDRD9, MYB, NID2, RAPGEF2, ATPSCKMT, RALY, CEMP1, PRR11, TMX1, CNPPD1, CHCHD1, GDI2, F2RL1, FAM177A1, PSMD8,
ABT1, IGSF8, ANKRD35, UQCR10, BTBD1, ZBTB45, PCOLCE2, NIFK, ITPKA, CTNND2, ZSWIM4, SF3B1, WDR75, ORAI3, ARHGAP11B, MTRNR2L8, UBXN6, ANKAR, TM2D1, BIVM, DALRD3, CHRNA6, ZNF652, COL9A2, CDK2AP2,
ZBTB35, RAD51D, KIFBP, NECAB3, BET1L, ATP6V1B1, SH2B3, KLHL23, NT5E, MYLIP, IFIH1, TAF2, SF1, PRSS57, B4GALT7, CHCHD3, DOHH, WDR17, CHCHD4, PHLDA1, AGBL2, DPYS, DEMA1, PHLPP1, UPP2,
MYL12B, BSG, ANKRD12, FOXK2, MORN4, SYNJ1, EXOSC1, MFSD1, STK32B, LYRM4, SEMA4D, KBTBD2, RTTN, MMRN1, PIGL, ZNF266, CCM2L, MAP3K20, ALG5, INO80B-WBP1, HNRNPU, GRINA, SNW1, BPI, TMEM97,
TNIP2, ZNF502, CBY1, CAST, GCC2, ITGAE, CPB1, PSMA5, ZNF487, TOMM40, NHLRC2, PIGX, SNX24, ENTPD1, UCN2, CLDN2, WASL, CSAD, RPS17, TNFRSF4, SLC27A6, NDUFV2, CD99L2, CCL28, SLC35D4,
KIAA1614, FAM117A, ARHGAP1, CFL2, HTATSF1, MAPRE3, TEX38, ADGRV1, BNC2, LRRC70, PRPF6, TMEM39A, AGRN, C4orf17, TIMP2, TAL1, ZNF664, TAPT1, C5orf63, TLR1, STX1A, ANKRD40, JAK3, DLC1, ING3,
PDE7A, E2F8, RBFOX2, APAF1, CHD1, ITGB1, CDC40, SH3BP1, CHL1, AIF1L, SAXO6, ITGA2, USP22, GIMAP1-GIMAP5, AGBL3, RBM14, PSMB8, HAUS8, ORC2, LGI1, WDR5, SERGEF, FMO3, GNPAT, MOAP1,
FAM168A, ZNF740, MARCHF6, MSTO1, PLEKHF2, TRMT1, P4HA1, EIF5B, CISH, XYLT1, CHAC1, AP1B1, R3HCC1, ZFR, E2F4, NFRKB, PAAF1, KDM5A, TRPC5OS, KPNA3, CTNNA1, SPSB1, ARL5C, NDUFC2-KCTD14, DNM1L,
BIN1, VRTN, SNX18, AFAP1L1, SLC35A4, DPH7, GSPT1, GPATCH3, IQGAP3, ABCD3, TBC1D22B, KAT14, ARAP1, TRABD2A, SNRPD2, SNAPIN, NCBP1, HDGF, C2CD4C, MBNL2, SLC9A3, MGRN1, USP38, PDK1, PNKP,
MPP1, SNX1, CLDN18, HIBADH, MFAP3L, VPS18, RPL36, RMND5B, PLB1, UNC119, TCF15, USP49, SUGCT, TSSK6, PIP4K2B, HIF1AN, CD207, PLCL2, COA8, MTFP1, ALOX12B, VWDE, MTRFR, GIN1, DDHD2,
BCL2A1, PUM3, SBDS, REX1BD, OPN3, FSIP1, COPS4, DNAH6, SLC4A2, CACUL1, CYP26B1, PRR27, SLC2A3, MCTP1, ATP5MG, ZNFX1, ZNF574, RPS19, RWDD2B, SLC8A1, STRN4, MANBAL, ANAPC1, KCNC3, MAST3,
SULT1C2, TSLIG3C, CKAP2L, CWC25, ZBTB33, PHLDB3, DDC, AGO3, MORC2, ADAMTS19, CPT2, PJVK, SPAG17, SETD4, ERCC1, DNAJA1, CMTR2, HDHD5, CEP112, AK9, RBMS3, TLCD1, GFOD1, MAML1, SENP8,
TSEN2, APPBP2, WASHC4, CWC15, KIAA0753, PGM3, TEAD4, SLC25A38, CCDC150, MYH9, LY9, SPTLC2, TRBV25-1, ANP32E, AP1S2, HSPA12B, ATP6V1A, NELFA, EWSR1, PIP5K1B, KLF16, FAM114A2, TOR1AIP1, BFAR, ZBTB1,
TRDV2, DPP9, ZNF792, ARAP3, NSMCE2, ADAMTS14, TNK2, L1TD1, NDUFA9, POLR3C, KCNQ5, MTDH, TIFA, NELL2, HLTF, HID1, SLC30A9, ITGB3BP, IL5RA, USP35, ALKBH6, ALYREF, ATP2B1, B3GNT8, PAK2,
SLC25A19, CAMK1D, MAP2K1, ZNF354A, IFT56, TAOK1, LGALS3BP, MRPS15, RCCD1, DDB2, NR2C2AP, CHD1L, DRC11L, ABCF3, H1-4, SGF29, DCAF15, RIPOR1, LTF, KMT2E, PPP1R12A, TWNK, STMN1, RLIM, TBL2,
NCBP2AS2, CTNNBL1, TSPYL4, RUSF1, KL, GRHPR, SGO2, CYTL1, RFLNA, MORF4L1, RNF212, LDHA, BEND6, HSPA9, TOB1, CDC25B, TTLL13, IGF2BP2, TIMMDC1, CUEDC2, SLC25A29, NDUFB7, TLR7, HMGXB3, UNK,
CLIP4, RSL24D1, MSRB1, ZEB1, DR1, CCDC87, SLC25A15, SPPL2A, CARD14, SOX12, SNX21, H2BC12, C17orf75, ARL15, CCHCR1, C1GALT1, RSU1, ADAT2, MFGE8, HR, CRYBB1, NAT10, IL4R, RPL34, MMP7,
CDC23, GCNT1, HCK, ALG10B, COX6C, CCDC13, DDX42, ZNF93, CEP104, NUP85, VPS9D1, CCDC157, C12orf60, APOO, NPHP3, PRKCSH, TAS2R14, OSBPL11, TMT1A, TENT4A, MRPL19, GIMAP6, SPP1, XIRP2, SMARCAL1,
DESI2, MAGI3, SAP18, MYOZ3, TOMM7, SP100, RIPOR3, SOCS4, ARL6, TMEM144, HNRNPF, CNKSR1, MAP3K7, MRPS7, AFF1, NDUFAF6, AAGAB, ARHGAP15, HSP90AA1, SETD6, SAP130, CAMLG, SERPINB1, ACAT2, GPRC5A,
ZNF517, SRRD, RTKN, TSG101, HAUS5, SPIN2B, KDF1, BTG2, POP7, MCTS1, WDR11, ZNF496, LARS2, KLHL28, ANGPTL4, ETFDH, ANKZF1, NPAS1, AKAP9, MOB2, FYB1, IGLV3-9, ZNF596, ZNF205, POU6F1,
RAB2B, BMAL1, SMIM15, C17orf58, CRK, RPS6KA4, DDX27, BMP8B, SPON2, YAF2, RGS20, CASP9, CAPN14, ALG13, DHFR, PLS1, MAPK7, ATP11A, CENPH, ITGA2B, RARA, RDM1, ZGRF1, C11orf71, SGTB,
TGFA, LIMK2, GFUS, SSU72, C17orf100, KDELR2, RIMKLB, ACP3, AP1G1, WDR45, KCNJ11, GYPC, ZNF318, SPAG4, HADHA, CARS2, SLA2, GINS3, CFAP251, ATF1, MX1, ENTPD2, BRCC3, PPIB, SIRAL2,
ZNF431, RNASE4, GNAQ, CNR2, TUBA4B, SNX30, GP9, IMPDH1, ABI3, SLC71A1, FAM53B, KIR3DX1, ETF1, FOXN3, ZBED3, FIBP, ANKRD13A, USP14, SLC39A4, DNAAF4, TTC3, PDCD6, PNRC1, SYVN1, SF3B3,
RMC1, FRMD3, SPECC1L, GATAD2B, LRRIQ3, KRTAP10-6, XPA, LRMDA, GLYCTK, SRRM2, POLM, TMEM218, NUDT1, UBE2S, MOV10L1, ICAM4, SMIM10L1, STX4, ALS2, DCLRE1C, CSTF2, NOA1, CD1C, RAI14, CACNA1C,
ZNF677, DNAH2, LASP1, FGGY, CNTNAP2, DRC8, CRYBG1, TMEM255B, INCENP, TUBB6, SPDL1, TIGAR, ILDR2, CENATAC, JUP, PAOX, MAGED2, ARPC5L, ETS2, PTGR3, PTK2, PDCD10, CFAP20DC, IFI27L1, POLR2L,
CALCOCO1, STAG2, CEP85L, CRMP1, OR5B3, RAB11A, SIRPB1, SLC25A44, P2RY11, MAP3K13, SLC27A4, ABCD1, CDC7, MACROD2, GIT2, ASH1L, CPEB1, SREK1IP1, NUCKS1, FAHD2A, KRTAP6-2, TMCO6, GPC6, CPLANE2, CSNK2B,
CDH24, EXOC1L, DNAJB1, EBF3, CACHD1, TICAM1, MS4A14, ATP2A2, RUFY1, FAIM, ZFYVE21, TENT4B, NENF, MKNK1, ECRG4, MITF, GPR55, ZFAT, TRIM69, XPNPEP1, COL9A3, SLC66A3, AKAP19, TIGD4, ADGRE2,
ANAPC16, IQGAP2, CD300LF, XCR1, RNPEPL1, MAPKAPK2, MPHOSPH10, NBR1, ZFAND3, AKAP8L, ZNF197, ZNF436, DNAJC2, RSBN1, ERC1, RINL, OLAH, CCT3, PEX39, TBC1D10A, CCSAP, SLC35B1, FCER1G, BLNK, DCUN1D2,
ZBED5, LRRFIP2, MMS19, ACSS1, TRBV27, BAZ2B, C2CD5, TASL, TCN1, BCAS4, ECPAS, TIMM23B, ODAD1, YPEL5, MRPS24, OCIAD1, MRPL52, ELANE, MTHFD2L, TIGD2, SLC5A6, ARHGAP45, SELENOH, PLIN2, AOAH,
ITPRIPL1, DRC10, LTC4S, SFMBT2, PSMA2, RHBDD3, ZNF112, CEP41, DIP2C, CZIB, CROCC, USP46, CBFA2T3, EPS8L1, CTBS, CAMK2D, MED13L, NAALADL2, NUMBL, TMEM198, CLDN23, EPSTI1, EVI5L, WASF2, TAGLN2,
BABAM1, NAGA, POLR1C, MAD2L1BP, LMAN2L, DEGS1, FBXW7, REXO1, ARPC4-TTLL3, PPP3CA, ABCB10, MAPK4, PORCN, LNX1, SMAD1, ECD, USF1, SELENBP1, CSRP1, TFG, RAB2A, VPS13B, C17orf67, MARCKSL1, HS3ST3A1,
ZNF511, URB1, SAMD9, MINDY2, DCAF4L1, WBP1, CENPO, EGR3, WWC3, CCDC110, CFAP418, PTPMT1, TTR, PCLAF, TNFAIP2, LCP1, EIF4EBP2, MCFD2, ZBED11, UHMK1, TBXA2R, ATP2B2, PRRC2A, FIP1L1, HYAL3,
NBL1, FAM133B, ROMO1, ACLY, HK2, TACC3, AP4M1, NKIRAS2, ZNF250, SUPT6H, STARD13, NOG, UBE2L3, HNRNPUL1, NCOA7, PKIG, CCNL1, RNASE3, RAD1, DUSP5, BRPF1, EXOC6B, CIDEB, TAF13, CCSER2,
OGT, WAS, AMPH, ZNF683, TRAPPC11, ERBIN, MISP3, NCLN, PLLP, PRDM5, EIF2B3, PANO1, LFNG, ARV1, WDFY3, TMEM252, TRAPPC2B, NSUN6, MRPS16, VWA1, TM7SF3, PPP2R2A, MLH1, XRN2, NDUFAF3,
GPATCH4, SCARF1, SPHK1, SCGN, PLRG1, BAX, SLX4IP, PYROXD2, SSH1, PSTPIP2, PPP1R14A, TRIM13, TDG, TRAF3IP2, EIF5A, NFYC, ESPL1, ATP1B1, FOXP2, CDK5RAP3, B4GAT1, PSMD14, CNIH3, HIVEP2, ARHGAP4,
PKP4, ZCCHC2, DHX36, RASSF2, DYNC1LI1, ADAM10, ITGB3, PSPH, CCDC91, BZW2, PDCL2, USP28, SCYL3, TRIM11, NHSL1, BCAT2, CD300LD, OGFOD2, TSPAN2, GZF1, FKBP7, C1orf167, STK4, NR2F1, OGA,
ANKLE1, UMODL1, PSD3, MB, CENPV, HLCS, ACACA, INTS14, ATP6V1D, RBL1, IL12B, SMIM13, MLF2, TRIR, CEACAM3, PRADC1, ACCS, BTBD10, ARL4A, TXNDC17, HEMGN, C16orf54, EGR2, INO80, ARHGEF3,
TK2, KCNH1, UBE2W, ST6GALNAC6, VEGFA, ZGLP1, MAST4, CEP57, SORL1, PRXL2B, NAE1, PTBP2, CDK5RAP1, POLR2D, UHRF2, TMEM44, GGA3, RNF19A, GADD45G, TNFAIP1, FOLH1, ATXN2, BCAP29, ZC3H4, ENTPD7,
TTC6, PDCD6IP, GSN, TK1, DDX24, SIVA1, CHGB, MGAT4B, BAG4, SMCR8, PIK3C2B, PIM1, SPATA20, CCN5, LAIR2, SLC14A1, MADD, C9orf43, PPARGC1B, HPF1, LIMD2, TRAV5, ZNF710, SFR1, PCSK6,
ADAMTS10, ZNF426, LGALS9, PPP1R14B, CD40, TRAF1, MAP1A, LSM7, TIFAB, ELAVL1, TULP4, CALR3, SLC30A1, IFT57, FUZ, TOE1, STK10, ANXA1, PC, DRAM2, ZFP69B, COPS2, RAB5IF, GRK2, CCDC138,
PRR7, PJA2, CYB561A3, HEXD, S100A8, SYPL1, SMARCC1, RXYLT1, GTF3C5, SFSWAP, C18orf21, PRKG1, PYM1, TYRO3, SKP1, KNTC1, SNRPE, GP1BA, DRC2, CRKL, ZBTB7A, FMO5, TLE3, SLC27A3, PUS10,
TMEM242, VDAC2, CORO2B, OSBPL1A, APBB2, GLUL, NPTN, DNAJA3, MROH7, CTDSP2, AAAS, GRB2, UBA52, GPX4, ZCCHC8, FUNDC2, RRAGA, HECW2, LRRCC1, FAM111A, TBC1D17, ASNS, ERMAP, RAB29, MAFG,
C1orf35, PIEZO2, LZIC, ATP23, PUM2, SMNDC1, YTHDF1, GPA33, CARF, ZSCAN30, DORIP1, ANKRD54, XKR9, CABLES1, PPP4C, BICRAL, SEC16B, MT1G, ADK, SRGAP1, TACO1, ZBTB47, HS3ST1, CD3E, CPD,
B3GNT3, TMEM60, ZDHHC15, HELZ2, SRGAP3, EXOSC4, FAM13A, SLC4A1AP, DYNLRB1, MSN, WDR36, TDRKH, WDR91, GUK1, SLC2A5, CSTF2T, ATG5, AIP, EIF2B5, PRDM10, ALKBH1, SNX19, HMGCR, NDST1, TMEM222,
DOCK2, ZDHHC12, ECHS1, PIK3R4, C7orf25, POLR3B, CC2D1B, NIPA1, RGS19, TLL2, B3GALT6, NRROS, TJP2, RPL24, YOD1, NFATC2IP, TACC2, RAB1A, CIAO1, PRR3, PAFAH2, NUDC, MARCHF1, SMC2, KIAA0408,
SCRN2, ZNF124, ZNF554, REPS1, SENP7, ACTR1A, RNF34, PABPN1, ERBB3, NPAS3, SLC41A2, ASCC3, ZNF281, AREG, PTPA, UNC45A, CEP152, PCSK1, SLC49A4, KMT2D, NOC4L, POP4, DLX4, TM4SF4, PIK3CD,
PFKL, LPXN, RAP1GDS1, EARS2, TNKS, ZNF354B, CHST11, VAMP2, TTC21A, PARP16, OSMR, GNPDA2, SUSD1, DYRK3, CYTH2, CSNK1D, TOR1AIP2, PPP1R37, ROBO3, PPID, USP32, ME3, HNRNPLL, MBP, CCDC15,
STOML2, BRD4, PYCR2, CRLF2, RAD51, ZNHIT3, BLTP2, IFT140, RAD9A, TERT, COX15, SLC15A2, LONP1, IL17B, GSK3B, GMFG, SBK3, DOLPP1, GALNT13, SLC25A25, HSPB6, IARS1, BNIP1, TTC38, RPL35,
SLC25A3, SLC38A10, SLC52A3, CPA3, TMC8, DNAJB12, CENPN, IAH1, DIAPH1, TRAPPC13, RPE, ZNF200, LEMD3, SLC35H1, ZNF573, NOP2, TMEM187, TMEM192, LRRC71, COX7A2L, XIAP, CCDC121, NSUN3, SV2A, H2BC1,
MGME1, NOLC1, RAC2, DACT3, TSR2, ENOSF1, CNTRL, CCL2, CCND2, USP39, CMTM5, KIAA0586, NCAPH, TPST2, ZNF682, ZNF442, CA10, CENPQ, NDUFS2, RAB28, SLC12A9, PPP4R3A, CCNL2, HPCAL1, STAB2,
IL9R, GHDC, SV2B, KIAA1143, ZNF569, PFKP, C11orf52, CYP2D7, KIRREL3, SQLE, SLC35B3, CYB5R1, ZNF280C, NKG7, LDAF1, TBX19, EPHX1, H2BC9, LAMB2, ITPKB, PROC, CAAP1, VPS29, TMEM208, VASH1,
ANAPC2, MCM10, BRME1, PFDN2, ABCG8, HERPUD1, TMEM161A, HYOU1, SLC16A6, C6orf120, SMYD3, EZR, GGA1, CHRNE, DAGLB, ABCC5, TMEM43, SIRT2, ORMDL1, SRSF10, TNRC6C, SORBS3, MYO6, RIN3, PNISR,
NDUFS5, TMEM232, ESCO1, FLOT1, CFAP161, PHF19, PDCL3, DHODH, RFC4, PARP1, GOLIM4, ZC3HC1, CCL4L1, ZNF830, NETO2, BORCS5, LRRK1, NDUFA13, RHOB, ZNF547, NEDD8, KCNQ2, NR4A2, METTL25, ALPK3,
ATP5MC1, PPP1R35, ITM2C, APOC4, ZNF217, OCLN, PRAME, SRA1, IGF2R, CPA6, SLC25A39, ADORA3, TC2N, PCNX4, RBM28, PDSS2, IP6K1, MUS81, GRAMD1C, SCAI, ADNP, TIGD3, EIF2S2, CAPN7, RAB37,
CCL4, HCST, PKM, USP20, HCLS1, PABIR1, ZNF408, NCOA2, SLC7A5, COMMD6, RNF8, ZMAT3, DHX40, CNGA1, USP4, TMOD1, MYBPH, SH2B1, AP3M2, CKLF-CMTM1, HNRNPA0, NPTX1, DPF1, CIRSR, TRBV7-3,
GFI1, U2AF2, DEFB132, B3GNT2, ZNF557, NDST3, SLC43A2, ENHO, MYRIP, NUDT7, ENTR1, LIPG, MTFR2, ACOX1, CEP135, FBXW12, ZKSCAN5, CCDC83, TOP3B, MARK4, MED20, YIF1B, CD200R1, TPH1, SGK1,
MYO1B, USP33, TSPAN18, SRSF3, CCL7, ZNF30, PTGES3L, CDC25C, ZNF329, ACYP2, MAN2C1, CASP6, THADA, GRK6, CAPG, PNPO, YBX2, VPS53, BRMS1L, FBXO25, ADISSP, CCDC62, PLXDC2, TMEM87A, WDFY1,
MIDEAS, PHGR1, FRMPD1, NRP2, ACP2, SLC9A1, DTWD2, TXLNA, FBH1, CACNB4, ATP10D, MS4A3, TMEM63A, TEDC1, RPLP2, SIRAL1, DYSF, CUL4B, HIGD2B, SLC10A7, C8orf76, EFEMP2, ANKS1A, CCDC77, NRG4,
RIMKLA, MT-ATP8, EBPL, STAP2, EEF1AKMT3, EVA1B, DSG1, MECP2, SLC37A3, CXCL16, ANKRD60, TSPAN32, RASSF7, TTC9C, IQSEC2, SDSL, KANSL2, NBPF12, COL1A1, SECTM1, VPS36, USP13, NEIL1, EPHA6, IRX3,
TNS2, UBE2B, KCNA6, SLAMF8, FOXP1, RND2, PI4KA, NCF2, MELK, RCSD1, INTS4, NDUFA7, PUS7, SEC14L1, HNRNPA1, MGST3, IRAK1BP1, SMG6, RAPGEF3, STMP1, CMSS1, LRRC8A, GAD1, LRCH3, TNC,
DUSP18, GPATCH11, TSPAN1, SIRT7, MRPS12, PSME4, MBD6, GLRX5, THAP11, IGF1R, CATSPERE, DNAJC28, EIF2AK1, BRCA2, TRPV3, USB1, SZRD1, PAWR, PPM1B, ZBTB7B, SLC25A22, AP2S1, OXA1L, VSIR, YARS1,
CERK, KCNN2, CISD1, RNF213, PFN1, WNT2B, SEC62, BKGD, AXDND1, APBB3, SEC61B, ZFPL1, KIF20B, VAV3, TRIM44, H1-2, AGFG1, DHRS11, ZNF800, UXT, ENO1, ATP5IF1, GTF3C3, COMMD2, AGTPBP1,
CEP295, NFYA, YJU2, NPRL2, CCDC174, MED8, RBPJ, SPTY2D1, KIFC1, SMPD2, EIF4A1, CBX8, PTGR2, COTL1, CORIN, SHLD2, AKR1D1, NAGPA, PRPF40B, ABCA2, IRGQ, TBPL1, CD200, WAPL, ADAMTS3,
IGKV2-30, RBBP5, AATF, NFATC1, FRYL, VAV2, DLGAP5, MAL2, ZNF529, UCHL3, SOCS2, NCALD, ITPR2, RPTOR, YES1, CFAP97D1, YPEL3, ST8SIA1, SF3B5, CPT1A, TRMT44, SLC43A3, RABGAP1L, CHIC2, CLASP2,
PHF2, TARM1, ANKRD66, NCBP2, ARHGEF40, ANXA7, PLA1A, H2AC6, THOC7, TBX6, ABHD17B, RIF1, IPO8, C18orf54, CIAPIN1, CDC45, ATF5, H1-8, VPS51, C1orf216, UBE2Q1, ALKBH7, C15orf62, SPTBN5, RFC2,
BTK, GBP5, SLC25A6, ARHGEF38, DPH5, ANAPC5, AURKA, ANKRD45, CIB1, PCM1, THAP8, DGKZ, DELE1, GCA, GAA, MRTFA, MDH1, KMT5A, BOD1, CCNT2, DONSON, ABHD13, ZFP36L1, SYTL1, FAM78A,
ASB7, LITAF, MCRS1, SNX9, MRPL3, CSNK2A2, ABCA5, ASB1, REXO2, CHEK2, HDC, ATF7IP, ADAM2, SLF2, COL9A1, KCTD16, SLC67A2, UFSP1, COQ8A, PRDM1, GLRB, ROBO4, NANS, VAMP7, RBFOX3,
C1orf105, CD2BP2, CLP1, FAM174B, RECQL4, IRF2BP1, COX7C, MARS1, LHX1, MOB3A, SPATC1, RER1, RNF145, DDA1, TBL1XR1, PRKCB, PIP5K1A, KCNG3, MAT2A, SND1, RPUSD4, LMAN2, ALG12, ZNF263, IGHV3-38,
ATP5F1A, MC1R, TFEB, BICD2, TASOR, TIE1, ROCK2, GNB2, FNIP2, ENTPD5, WDR7, ST6GAL1, ATG13, RAB11FIP1, LGALS2, CLDN20, SELENOF, FRG1, ADCY4, AQP3, TTLL1, NPL, LCOR, HNRNPAB, ADARB2,
RPS27A, SCFD1, ETV5, MPI, MRPL12, REEP6, PCYOX1L, NOL8, SRSF2, CLMP, ITGA3, SDHAF3, RUNX1, DGCR8, PRDX5, ABL2, UPK1B, TDRD5, CHP1, PPP1R3C, HEXB, UPP1, RPL7, CFAP97D2, LZTS2,
ZNF460, MFAP1, TPD52L2, FSCN1, TREM2, RNF32, SLC33A2, CYB561D2, CD47, IPO7, MYO5B, UBTD1, HMBS, WASHC5, SHC1, HSD3B7, LYPLAL1, CIMIP5, DCAF8, TRMT10A, PCDH1, TPH2, WIPF2, L3MBTL3, DGAT2,
SDE2, IQCH, PHF21A, ADTRP, MEPCE, RNF167, TESPA1, SLC28A3, UBB, SANBR, ACER2, HERC1, CTSA, NAIF1, HMGN1, CUEDC1, APOLD1, COA4, MIS18BP1, PLEKHA4, KCNN1, LRFN2, EDNRA, UQCC1, SPATA33,
POLR1F, CA14, ACKR3, NUDT21, FDXR, OXER1, PARP8, PNN, PRR13, ZC3HAV1, SLC9B1, LRP12, LIMK1, SLC25A21, USP10, CAT, CABP1, PPIH, IL6ST, RIC8A, EDDM13, POLR2H, MARCHF8, TCTA, NSD2,
P2RY10, SNAPC3, ZNF513, GPX5, PIMREG, SYNDIG1L, DOCK8, PGGHG, NPEPPS, BEST1, CAMP, VPS4B, PTPN9, DMGDH, DNAH14, LYAR, MTRNR2L1, FOXM1, TNF, NEURL2, FCGRT, PHKA1, MOB1B, EHMT1, SARS2,
PRR14L, ZNF343, NAIP, CCDC141, CENPF, RBM17, CLCN6, SLC60A2, UBASH3A, CSRNP3, BBX, BMS1, BEND3, SPINK2, NUDT9, ANP32A, IRAK2, SERP1, TSTD1, EXOC3L4, BCOR, KCNIP3, INPP4B, SLC7A7, CD36,
FDX1, FAM227B, FHIP1A, TAF5L, CRTAM, MAP1LC3A, FTH1, FYN, GGACT, IQCN, LIMA1, ALOX5AP, FFAR3, HMGA1, CYP39A1, IFNAR1, GPR160, PLEKHJ1, C8G, PSENEN, PTCH1, GNB1L, ALDH7A1, RPL17, DPY30,
NDUFB9, PYURF, MROH1, LCA5L, BCAP31, BTBD2, CAP1, SPOP, HOGA1, SMIM10, STX12, TIMM44, SNAP47, C3orf86P, SEMA4F, ECM1, LRRC9, ANKRD13D, ZNF620, SMIM5, E2F7, CDC42SE1, TRIP6, CYP46A1, JADE2,
CENPP, BCL7A, INPP5A, AVIL, ARHGAP10, SLC8A3, ISCA2, NPR3, HACL1, ZFYVE9, BTNL8, DIP2B, MAP4K3, EIF2B2, FMN1, STAT5B, PWWP2B, POLG, INSIG1, C1orf122, TMEM106A, IKBKG, DHX8, DHRS12, SMIM35,
CCNB1, TM4SF1, SVIL, GTPBP8, DDX41, HOXA3, FBXO7, CYB5B, VMA22, SEPTIN10, UNC13D, RAB3IL1, ZNF106, RPGRIP1, FBXO33, CHKB, SMDT1, YY1, HYCC1, GLCCI1, SLC1A7, LRRC8C, PTCD1, PHOSPHO1, CSPP1,
AMOTL1, CMTR1, OST4, TMEM229B, STIMATE, AKAP11, CENPT, NAA20, ATP6V0A1, TMEM128, ZNF45, ZNF780B, UBA6, SAP30BP, TESC, DISP3, MAP2K2, CD226, EMG1, BTC, ROCK1, TAFAZZIN, ARRDC4, MED15, ZDHHC6,
NRCAM, SEMA3D, LRRC8B, DCAF7, FGF13, RRM2B, SSBP4, KIAA1586, POLR3K, SULF2, AFF4, FUCA1, MYG1, PPM1A, BBS4, TMIGD2, WDR27, CACNA1A, ISYNA1, HASPIN, RAB11B, MTCL2, CCDC38, COQ10B, PGK1,
GRAMD4, LGI2, MEMO1, CCDC30, PHYH, NLRP7, RETSAT, ZCWPW2, PRDM11, EIF1AD, NCR3LG1, CYP2W1, SSPOP, TNFRSF13C, ARHGAP25, ZAR1L, BSDC1, KLRK1, SLC17A5, CBX7, DPEP1, SRXN1, P2RX5, ENGASE, EHD1,
AK8, MED31, ILF2, URGCP, ARMC1, RFX8, ATP11C, PDCL, ABCD4, HPS6, PDP2, RFC5, TMEM116, CNOT1, GTPBP3, C1orf53, ZC3H12A, UBR7, NAA40, SLC39A6, FCAR, ZSCAN21, RUNDC1, DNAJC14, ANXA11,
RIPK1, YWHAQ, SAMD11, DYNLT5, HEXA, MEP1B, SYCE1L, ARL1, TYW5, GON4L, ABI2, PSTK, PPM1M, ZNF641, FMC1, TAF3, ZNF280D, ZNF580, KANK4, MROH2A, SOX5, LNX2, GPR132, VPS26C, INSYN2B,
HUNK, ZNF675, STN1, THAP6, RPAP3, HELB, GAPT, CDK8, NUP35, FKBP1A, MRPS28, AP2B1, MAGOHB, RFK, RND1, FAM124A, SZT2, DEPDC5, ATRIP, PRKCE, NECTIN3, IQSEC3, LYSMD3, LSG1, LAIR1

Transcription factor: LYL1 (LYL1 basic helix-loop-helix family member)
